angiotensin type II receptor activity (GO:0004945)
Homo sapiens, miEAA, GO Annotations indirect mature

microRNAs (15):
- hsa-miR-5706
- hsa-miR-1299
- hsa-miR-155-5p
- hsa-miR-124-3p
- hsa-miR-4782-5p
- hsa-miR-548p
- hsa-miR-378j
- hsa-miR-410-3p
- hsa-miR-26b-5p
- hsa-miR-1468-3p
- hsa-miR-148b-3p
- hsa-miR-34a-5p
- hsa-miR-6839-5p
- hsa-miR-142-3p
- hsa-miR-516b-5p
